# ESRRA (estrogen related receptor alpha)

Organism: Homo sapiens
Source: ChEA3 tissue library, pancreas
Content: genes co-expressed with the factor in samples of this tissue

Co-expressed genes (300):
MAP3K11, CLUH, POLRMT, REXO1, NCLN, BRAT1, STK11, MFSD12, ZBTB7B, OPLAH, DVL1, TRIM11, EPN1, PLCB3, DUS1L, TBC1D10B, LRFN4, TRABD, TPRN, HGS, ZNF205, PKP3, HSF1, NELFB, DHX34,
GNA11, MISP, ZNF213, SIRT7, RNPEPL1, SCRIB, ADAT3, RABEP2, AXIN1, CC2D1A, RPUSD1, PWWP2B, ZGPAT, ZNF517, CARD10, BRF1, MVP, ATP13A1, ZNF598, DGKZ, MBD3, BCAR1, DGKQ, ZNF865, NR1H2,
ATG2A, ATP6V0CP1, FAAP100, XAB2, FZR1, CCDC9, FBXL6, MARK2, KMT2B, TRMT2A, CAPN15, CPTP, CSNK1G2, CAPN10, RAB40C, E4F1, CACTIN, SF3A2, GRK2, RFX1, DGAT1, ALDH16A1, ZNF653, TKFC, PCSK4,
TUT1, CTDSP1, GIPC1, ZNF282, VPS51, KIAA2013, LTBR, TSNARE1, NIBAN2, BTBD2, PHRF1, LIPE, PLPP2, ADCK5, PRR12, ACY3, SIRT6, TRMT61A, ZBTB7A, TJP3, CLCN7, SCAF1, ABHD17A, CEP131, MAP2K7,
NUMA1, ELMO3, LRRC14, MROH1, FBXW5, CORO1B, SSH3, FASTK, ZFP41, SACK1H, AP5B1, INO80E, FLYWCH1, LMF2, SAMD10, AGAP3, FHIP1B, TNRC18, DDX51, UCKL1, DNM2, MIGA2, SELENOO, TNK1, CEP170B,
PLEKHH3, PPP6R1, MNT, EVI5L, TUBGCP2, AP5Z1, ARHGDIA, DDX11, UBALD1, NCOR2, DCAF15, SHARPIN, TSEN54, SLC67A1, FBXO46, ZNF787, SLC26A6, TMUB1, INTS1, MED15, RNF31, ANAPC2, TMCO4, PNPLA2, FCSK,
ASL, STRN4, MTA1, PACS2, RABL6, EML3, TBL3, PPP1R12C, ZNF316, MPND, PIM3, TRAPPC14, EVPL, SLC8B1, RNF126, RPS6KA4, TRIM47, BOP1, TECPR1, SIX5, CES2, SBF1, ZNF574, TAOK2, HDAC10,
SPRN, ZFTRAF1, PRICKLE3, MTG2, ATP13A2, GATD1, NFKB2, SLC38A10, ANKRD9, VPS37B, SERINC2, PPP1R37, WDR24, DDX54, WDR81, NLRX1, MAP1S, DPP9, ZNF707, FBRS, C1orf159, SART1, OGFR, NEURL4, NCAPH2,
CTBP1, CNOT12, RAVER1, CIC, PFKL, GTF2IRD1, GAK, APBA3, AP3D1, LRRC45, MIIP, RTKN, ZDHHC8, SLC12A9, PLXNB2, HDAC11, INTS11, ALG12, STXBP2, VARS2, FAM3A, GLI4, CLASRP, OR6L2P, TRAF2,
NDUFV1, GRTP1, UNC93B1, NECAB3, CDC42BPG, ADGRE5, NDOR1, CNPPD1, TRAF7, LLGL2, ARHGEF16, SLC26A1, JUP, XYLT2, RANGAP1, BOK, SIGIRR, SPNS1, PEX10, CDIPT, ZNF768, TRMT1, SLC29A2, MED25, TMEM259,
BCL3, RP11-274B21.3, LONP1, CASKIN2, RUSC1, AP2A1, SULT1A3, SH2B1, PGAP6, LZTS2, SCAMP4, SBNO2, SLC25A10, PPIL2, RDH13, SPPL2B, PNKP, SLC35C1, MYH14, POLM, ABCB8, GSDMD, CBLC, MST1R, SYNGR2,
CDC42EP1, PRXL2B, PPP1R16A, NUP62, ASB6, FPGS, SH3GL1, SPATA2L, IGSF8, LIME1, SPATA20, MED16, STK25, AKT1, CHMP1A, SAMD1, ANO9, SHB, ERF, CCHCR1, ZMIZ2, PRR5, DNPEP, CENPB, FKBP8
